Phenotype: Decreased plasma total carnitine
Species: Homo sapiens
Database: Human Phenotype Ontology gene annotations
Description: A decreased concentration of total carnitine in the blood.
Identifier: HP:0011936
Parent terms: is a Decreased circulating carnitine concentration

Genes with this phenotype in their diseases (4):
- ACADM (acyl-CoA dehydrogenase medium chain): Medium chain acyl-CoA dehydrogenase deficiency (ORPHA:42, frequent)
- COL7A1 (collagen type VII alpha 1 chain): Autosomal recessive generalized dystrophic epidermolysis bullosa, severe form (ORPHA:79408, occasional)
- CPT2 (carnitine palmitoyltransferase 2): carnitine palmitoyl transferase II deficiency, neonatal form (OMIM:608836); Carnitine palmitoyl transferase II deficiency, severe infantile form (ORPHA:228305, frequent); Carnitine palmitoyl transferase II deficiency, neonatal form (ORPHA:228308, very frequent)
- MMP1 (matrix metallopeptidase 1): Autosomal recessive generalized dystrophic epidermolysis bullosa, severe form (ORPHA:79408, occasional)
